Relations of Homo sapiens FRMPD3 in curated interaction databases, through Pathway Commons

FRMPD3 interacts with PRKN (BioGRID) [PMID 35256949].